Abnormal Fear/Anxiety-Related Behavior MP:0002065
Mus musculus, Enrichr library MGI Mammalian Phenotype Level 4 2024

Set type: genes associated with a phenotype
Resource: http://www.informatics.jax.org/

Genes (14):
- Atp1a2 (ATPase, Na+/K+ transporting, alpha 2 polypeptide)
- Mplkip (M-phase specific PLK1 intereacting protein)
- Wwox (WW domain-containing oxidoreductase)
- Vrk3 (vaccinia related kinase 3)
- Hydin (HYDIN, axonemal central pair apparatus protein)
- Ptprg (protein tyrosine phosphatase receptor type G)
- Cacnb4 (calcium channel, voltage-dependent, beta 4 subunit)
- Gtf2ird1 (general transcription factor II I repeat domain-containing 1)
- Slc6a4 (solute carrier family 6 (neurotransmitter transporter, serotonin), member 4)
- Cacna1e (calcium channel, voltage-dependent, R type, alpha 1E subunit)
- Mecp2 (methyl CpG binding protein 2)
- Cplx2 (complexin 2)
- App (amyloid beta precursor protein)
- Cul3 (cullin 3)
